Organism: Mus musculus
Source: miEAA, NPInter mature

microRNAs (24):
mmu-miR-23a-3p, mmu-miR-106a-5p, mmu-miR-106b-3p, mmu-miR-20a-3p, mmu-miR-483-3p, mmu-miR-301a-3p, mmu-miR-302b-3p, mmu-miR-23b-3p, mmu-miR-582-3p, mmu-miR-302d-3p, mmu-miR-6383, mmu-miR-17-3p, mmu-miR-1906, mmu-miR-467b-3p, mmu-miR-295-3p, mmu-miR-141-3p, mmu-miR-488-3p, mmu-miR-200a-3p, mmu-miR-93-3p, mmu-miR-20b-3p, mmu-miR-302a-3p, mmu-miR-294-3p, mmu-miR-291b-3p, mmu-miR-291a-3p

microRNA set: Polq
